# sucrose:proton symporter activity

Organism: Macaca mulatta
Source: Gene Ontology annotations
Aspect: molecular function
Evidence codes: IBA biological aspect of ancestor; IEA electronic annotation

Enables the transfer of a solute or solutes from one side of a membrane to the other according to the reaction: sucrose(out) + H+(out) = sucrose(in) + H+(in).

Genes annotated directly (4):
- SLC45A1 (solute carrier family 45 member 1): enables, IBA
- SLC45A2 (solute carrier family 45 member 2): enables, IBA; IEA
- SLC45A3 (solute carrier family 45 member 3): enables, IBA; IEA
- SLC45A4 (solute carrier family 45 member 4): enables, IBA; IEA

Identifier: GO:0008506
Synonyms: sucrose:hydrogen symporter activity
Parent terms: is a carbohydrate:proton symporter activity; is a sucrose:monoatomic cation symporter activity
